Organism: Homo sapiens
Source: Gene Ontology annotations
Aspect: molecular function
Evidence codes: IBA biological aspect of ancestor; IDA direct assay; IEA electronic annotation; IGI genetic interaction; IMP mutant phenotype; ISS sequence or structural similarity; NAS non-traceable author statement; TAS traceable author statement

Genes annotated directly (27):
- NEK9: enables, IDA (has input NEK7; has input NEK6) PMID:12840024
- RHEB (Ras homolog, mTORC1 binding): enables, IDA (has input MTOR; part of positive regulation of TORC1 signaling) PMID:29236692; IDA (has input MTOR; part of positive regulation of TORC1 signaling) PMID:33157014
- AGAP2 (ArfGAP with GTPase domain, ankyrin repeat and PH domain 2): enables, IDA PMID:14761976
- RGCC (regulator of cell cycle): enables, IDA (occurs in aortic smooth muscle cell; part of positive regulation of vascular associated smooth muscle cell proliferation; part of positive regulation of G1/S transition of mitotic cell cycle) PMID:11687586; IBA
- WNK1: enables, IMP (has input OSR1; part of signal transduction) PMID:16669787
- GPRC5B (G protein-coupled receptor class C group 5 member B): enables, IDA PMID:23169819; IBA
- SPDYA (speedy/RINGO cell cycle regulator family member A): enables, IDA (has input CDK2) PMID:28666995; IEA
- DUSP19 (dual specificity phosphatase 19): enables, ISS
- DAXX (death domain associated protein): enables, IGI with MAP3K5 (has input MAP3K5; part of neuron intrinsic apoptotic signaling pathway in response to oxidative stress) PMID:15983381
- MARK2: enables, TAS (has input PINK1) PMID:24522549
- STRADA (STE20 related adaptor alpha): enables, IDA PMID:19892943
- PRKAG2: enables, IMP PMID:15877279
- NCKAP1L (NCK associated protein 1 like): enables, IMP PMID:16417406
- MT3 (metallothionein 3): enables, IDA (occurs in endothelial cell; occurs in cerebral cortex) PMID:18295594
- DBF4B: enables, IDA (has input CDC7) PMID:12065429; IDA (has input CDC7) PMID:15668232
- MAP2K1: enables, IDA (has input MAPK1) PMID:10644344
- RPTOR (regulatory associated protein of MTOR complex 1): enables, IDA (has input MTOR) PMID:12150926
- CAB39 (calcium binding protein 39): enables, IDA PMID:19892943
- WNT11 (Wnt family member 11): enables, IMP PMID:20219091
- MAP3K20: enables, IDA (has input EIF2AK4) PMID:32610081
- EPO (erythropoietin): enables, IBA; IEA
- MAPK8IP2: enables, IDA PMID:12244047; IGI with FGF13 PMID:12244047
- CDK5R1: enables, TAS PMID:8090221
- MADD: enables, TAS PMID:9115275
- INSR (insulin receptor): enables, IMP PMID:9819385
- STK11: enables, IDA PMID:19892943; IEA; IBA
- PDE8A (phosphodiesterase 8A): enables, IMP (has input RAF1) PMID:23509299

Genes annotated directly: enables, IEA (4):
- HMGB1 (high mobility group box 1)
- AJUBA (ajuba LIM protein)
- TOM1L1 (target of myb1 like 1 membrane trafficking protein)
- PIK3CA (phosphatidylinositol-4,5-bisphosphate 3-kinase catalytic subunit alpha)

Genes annotated directly: enables, IBA (11):
CIMAP3, GPRC5A, GPRC5C, GPRC5D, MOB1A, MOB1B, MOB2, MOB3A, MOB3B, MOB3C, RPLP1

Complexes and other annotated entities (2):
- KRAS-PIK3CA cellular-homeostasis regulatory complex: enables, NAS PMID:39788953
- MRAS-PIK3CA cellular-homeostasis regulatory complex: enables, NAS PMID:39788953

Further genes annotated to more specific terms (103):
- CAB39L (calcium binding protein 39 like)
- RAD50 (RAD50 double strand break repair protein)
- ADIPOQ (adiponectin, C1Q and collagen domain containing)
- RHEBL1 (RHEB like 1)
- CD24 (CD24 molecule)
- FAM20A (FAM20A golgi associated secretory pathway pseudokinase)
- ALKAL2 (ALK and LTK ligand 2)
- SRC
- TPX2 (TPX2 microtubule nucleation factor)
- IQGAP1 (IQ motif containing GTPase activating protein 1)
- EFNA5 (ephrin A5)
- FERMT2 (FERM domain containing kindlin 2)
- CALM3 (calmodulin 3)
- CALM2 (calmodulin 2)
- SLC27A1 (solute carrier family 27 member 1)
- EGFR (epidermal growth factor receptor)
- CALM1 (calmodulin 1)
- AREG (amphiregulin)
- HBEGF (heparin binding EGF like growth factor)
- IL6ST (interleukin 6 cytokine family signal transducer)
- BTC (betacellulin)
- MNAT1
- LTF (lactotransferrin)
- ALK
- CDK5R2
- EGF (epidermal growth factor)
- CCL5 (C-C motif chemokine ligand 5)
- GCN1
- ERBB3
- STK3
- TGFB1 (transforming growth factor beta 1)
- IRGM (immunity related GTPase M)
- STAP1 (signal transducing adaptor family member 1)
- DELE1 (DAP3 binding cell death enhancer 1)
- PARP6 (poly(ADP-ribose) polymerase family member 6)
- EREG (epiregulin)
- NGF (nerve growth factor)
- CCNYL2 (cyclin Y like 2 (pseudogene))
- NRG1 (neuregulin 1)
- VEGFA (vascular endothelial growth factor A)
- GHR (growth hormone receptor)
- GREM1 (gremlin 1, DAN family BMP antagonist)
- GHRL (ghrelin and obestatin prepropeptide)
- CKS1B
- CCDC88A (coiled-coil and HOOK domain protein 88A)
- MAP3K12
- CCNT2 (cyclin T2)
- CKS2
- MAPRE3 (microtubule associated protein RP/EB family member 3)
- TAB1
- CCNYL1 (cyclin Y like 1)
- DGKQ
- TAOK2
- PRKCD
- ALS2 (alsin Rho guanine nucleotide exchange factor ALS2)
- NBN (nibrin)
- ALKAL1 (ALK and LTK ligand 1)
- PARP16 (poly(ADP-ribose) polymerase family member 16)
- CCND2 (cyclin D2)
- AFAP1L2 (actin filament associated protein 1 like 2)
- MLST8 (MTOR associated protein MLST8)
- CCND1 (cyclin D1)
- ABL1
- SPRY2 (sprouty RTK signaling antagonist 2)
- CNOT12 (CCR4-NOT transcription complex subunit 12)
- MAP3K13
- RICTOR (RPTOR independent companion of MTOR complex 2)
- GRM5 (glutamate metabotropic receptor 5)
- NRG3 (neuregulin 3)
- PARP8 (poly(ADP-ribose) polymerase family member 8)
- CCNY (cyclin Y)
- STK4
- ANGPT4 (angiopoietin 4)
- TCL1B (TCL1 family AKT coactivator B)
- IGF2 (insulin like growth factor 2)
- MAP2K2
- PIM1
- CD40LG (CD40 ligand)
- CCNK (cyclin K)
- TCL1A (TCL1 family AKT coactivator A)
- MTCP1 (mature T cell proliferation 1)
- STRADB (STE20 related adaptor beta)
- HTR2A (5-hydroxytryptamine receptor 2A)
- DDX3X (DEAD-box helicase 3 X-linked)
- CCNYL3 (cyclin Y like 3 (pseudogene))
- AXIN1 (axin 1)
- CCND3 (cyclin D3)
- ERCC6 (ERCC excision repair 6, chromatin remodeling factor)
- CCNB1 (cyclin B1)
- AGRN (agrin)
- PAK2
- LTK
- DAZAP2 (DAZ associated protein 2)
- TAOK1
- SAV1 (salvador family WW domain containing protein 1)
- ETAA1
- SAMD15 (sterile alpha motif domain containing 15)
- ABI1 (abl interactor 1)
- CCNYL1B (cyclin Y like 1B)
- DAB2IP (DAB2 interacting protein)
- DBF4
- CCNT1 (cyclin T1)
- TOPBP1 (DNA topoisomerase II binding protein 1)

GO term: protein kinase activator activity
Binds to and increases the activity of a protein kinase, an enzyme which phosphorylates a protein.
Identifier: GO:0030295
Parent terms: is a kinase activator activity; is a protein kinase regulator activity
Child terms with annotated genes: protein tyrosine kinase activator activity (35); protein serine/threonine kinase activator activity (76)
